Transcription factor: RAP1 (DNA-binding transcription factor RAP1)
Species: Saccharomyces cerevisiae
Database: UniBind robust binding sites
Method: ChIP-seq peaks with a well-placed motif match, within 500 bases of a transcription start site

Genes with a site, most supported first (343):
FLC2, ACS1, FUN19, EFB1, SSA1, ROX3, RPL23A, YBL071C-B, KTI11, YEL1, SKT5, YBL053W, YBL029C-A, RPL19B, YBL028C, RPS11B, ORC2, RPL19A, AAC3, VID24, SND3, TEF2, FZO1, DTR1, RPS6B,
YBR182C-A, YPC1, YBR190W, RPL21A, PGI1, YBR196C-A, YBR196C-B, LSR1, PCA1, HIS4, RVS161, YCR025C, RPS14A, SNR189, SSB1, RPL35A, YDL186W, YDL187C, PPH22, RPL41A, SFA1, RPL41B, SRF1, RPP1B, STF1,
RPL31A, RXT3, TSR1, GPD1, FYV1, RPS11A, EHD3, KRS1, SNR47, LCB2, RPS13, YDR109C, FOB1, YCF1, HSP78, AKR1, PEX10, PRO1, CFT1, SSF2, UTP4, YCG1, YDR344C, CIN10, RVS167,
SHE9, PDR15, ADE8, SIZ1, RPS17B, ADA2, RPS18A, UGO1, RPL27B, RPL40A, MLP2, RPL16A, RHO3, YIL054W, YIL055C, YIL032C, BCY1, RPL2B, YIL001W, INP51, YEL074W, RMD6, HAT2, SNR53, YNCE0004C,
HYP2, UTR5, YEL023C, YPT31, FIR1, ZRG8, YER034W, SAP1, RPL34A, RPS24A, SRG1, IES5, YER097W, UBP9, YNCE0018W, SLX8, RPL23B, YER158W-A, CCA1, RPH1, YFL063W, RPL22B, MIL1, GAT1, YFL015C,
YFL015W-A, MDJ1, YNCG0002C, YGL188C, YGL188C-A, RPL1B, MRM2, RPS2, YNCG0009C, SNF4, RPL28, GUP1, RPL7A, SNR39B, HSF1, YGL074C, MPS2, YGL072C, VIR1, PNC1, RPL30, BRP1, RPL26B, NQM1, RPL11B,
YNCG0029C, YNCG0028W, YGR139W, YNCG0034W, GPC1, NSR1, YGR240C-A, ENO1, UPA1, CBP2, RPL8A, RPS20, YHL015W-A, RPL14B, TDA3, RPL27A, MIP6, YNCH0005W, RPS27B, ECM12, CIA2, RPL42B, CHS7, RPS4B, MNL1,
YHR217C, RPL39, RPS22A, ATG27, DPI8, MRS3, MRPL49, SIP4, CHM7, YJL028W, RPL43B, RPS5, SGM1, HOM6, YJR140W-A, RPS4A, YJR146W, RPL17A, STE3, RPS27A, MCR1, NNR2, PTM1, PUT3, ATP7,
RPS21A, RPL40B, YLL066W-B, YLL065W, RPL8B, UBI4, CMS1, IZH3, ADE16, FRE8, RPS0B, RPL22A, BUD20, RPL10, LCL2, RPS31, TOS4, YLR184W, RPL37A, CRR1, FRE1, YEF3, YLR255C, HAP1, YLR264C-A,
RPL38, YLR334C, RPP0, RPL26A, TRR4, ECM19, CCW14, YLR406C-A, YLR412C-A, RPS1A, RPL6B, SST2, RPL6A, RPS1B, TEM1, RPS17A, YML6, PLB1, SEC59, YMR013C-A, SNR78, ERG5, YMR086C-A, PDL32, AIP1,
UTP15, MUB1, ASC1, SAS2, ECM16, RPL13B, RPS16A, YMR193C-A, RPL36A, MRE11, RPS10B, ZRC1, GTO3, TDA1, RPS19B, CAF40, RAP1, PSY2, RPS3, RPL42A, PGA2, YNL150W, AVT4, RPS7B, RPL16B,
RPL9B, YNL067W-B, PYP1, YNL011C, HRB1, MRP7, PAU20, ENB1, RPL25, YGK3, RPS19A, YOL085W-A, MAM3, DDR2, RPP2A, RPS15, SNR62, RPS7A, CRC1, AZF1, UBP2, YOR161C-C, RPS30B, FYV12, SER1,
RPL33B, IRC13, SNR17A, HRK1, YOR268C, PAC1, YOR292C, RPS10A, FAA1, RPA43, YOR343C, YOR365C, SCP1, RPS12, NEW1, ALG5, RPL1A, RPL7B, YPL199C, COA2, GUP2, YPL162C, POC4, KES1, RPL5,
EEB1, RPS6A, RPL21B, YPL080C, LCL1, IRC15, CSR2, PUF2, RPL43A, BRR1, TEF1, RPL11A, PRE2, COG4, ISR1, NAT3, RPS23B, SGV1
